# TP53 (tumor protein p53) (part 8 of 11)

Organism: Homo sapiens
Source: GTRD 20.06
Method: at least one ChIP-seq meta-cluster of the factor in the promoter, -1000 to +100 bp from the transcription start site

Bound genes, continued:
PRPF4, TLR5, AL157904.1, ENSG00000267157, OTULINL, LINC01970, SAR1A, P2RY1, TRIM5, ANKRD18B, BNC2-AS1, H2AC14, COPRS, MAPDA, AC020913.1, ENSG00000282852, LINC02404, AC005828.3, ENSG00000223716, AC017104.1, DDX1, MCM8, PICSAR, SLC41A3-AS1, ICOS,
RUVBL1-AS1, ZFYVE16, AL359979.1, CBY1, EIF4A3, PRR5, ARL17A, PDGFRA, PDE1B, ENSG00000234193, OXNAD1, ENSG00000229694, ELMOD3, CRAT37, MIR2113, TERC, ENSG00000204365, CMBL, ARMCX5-GPRASP2, ADTRP, LEKR1, DSCAM-AS1, AL138760.1, OR5M12P, MCM5,
SMURF2, ATP6V0A4, PGAM2, ENSG00000228082, ENSG00000233877, TMEM221, SCMH1-DT, URI1, BIRC6, STARD4-AS1, RPL32P22, CLPTM1, CGB1, POPDC3, FFAR3, RNA5SP257, TLX1, ETV7, ENSG00000279781, KCNJ13, NOP56, TRIM52, GPR160, DGAT2-DT, PTGES2,
AP003064.2, AC096536.2, INTS6, PLPBP, MIR4311, SNORD73A, ENSG00000257065, PYM1, CHAMP1, AC018653.1, ENSG00000255641, MYLK3, IL6ST, CD2AP, MIR3178, TMEM160, LOC101929130, ENSG00000280744, LINC03129, MIR3680-2, HYI-AS1, ADGB, CGGBP1, SMARCD3, ENSG00000260861,
ILK, AL133410.1, HOPX, SLC23A2, ENSG00000226148, DDX10P2, ENSG00000244627, ENSG00000259115, RNA5SP490, TAF1A, ENSG00000263585, TRPS1, ENSG00000226519, AC026780.2, AC011939.2, NCDN, ENSG00000231881, GBGT1, SBF2-AS1, RBFOX1, ENSG00000225728, SPIN3, ST3GAL3, FBXO16, MEAK7,
TCAF1, ZDHHC4, CDH26, LINC02882, NXT1, RNU6-738P, ENSG00000179038, VARS2, AL672277.1, AC091962.1, AMOT, AC079305.3, MRPL10, MUC12-AS1, GALR2, PRR29-AS1, ENSG00000254719, WDR41, AC002347.2, DENND6B, CTSA, MIR521-2, AC113361.1, FAM161A, ENSG00000275106,
WASHC5, RBCK1, DRC4, ZFAND2B, AP003467.1, RN7SL429P, AC106798.1, PMEPA1, ENSG00000251249, PIGX, RPL21P18, AP2A2, MIR6891, ENSG00000277826, AC004069.1, CAPZA2, APOBEC3B, RNU2-25P, SLC41A2, ENSG00000258591, ADAMTS8, PHF21A, EPRS1, TJP1, PMFBP1,
ANKHD1-EIF4EBP3, AC120498.9, COL6A4P1, FMNL3, MHENCR, ENSG00000233929, CSTF2T, ADGRB2, AC097713.1, C1R, PSMD13, HSH2D, POU2F1, CHROMR, RF02164, SIRT2, RALY, ZNF517, PSMB4, CMPK1, HCFC1, ENSG00000241035, RPS20P23, ENSG00000249768, AP003419.2,
BIN3, SMAD5, ENSG00000271284, OVOL3, S1PR4, CABLES2, TMEM132E-DT, TMEM190, POLR1C, RANBP17, SH3GL1, RPL36P12, TLL2, RNU6-1209P, RPP25L, AL034546.1, ABCE1, AC006960.3, LOC105370532, PLEKHF2, MESD, PPP1R15B, LINC01572, RNA5SP448, PFDN6,
PRKRA, AC006116.7, MT1X, RPL31P7, TPM3, TRRAP, LINC02166, TRIM34, LINC02003, LOC105374647, FN3K, ENSG00000279840, CDKN2B, FHOD3, BCL9L, ZNF583, PSMD3, LOC101926948, LINC02018, ENSG00000256861, CACFD1, ZWILCH, ENSG00000279957, RNA5SP90, CDKL3,
ROBO1, UBR2, SLC32A1, LOC105378482, ENSG00000215120, AC062004.1, ENSG00000231795, ST6GALNAC3, LINC01217, MIR548H5, RNU6-198P, VAMP1, C1RL, NCAM2, ITPRID2, TLE2, AC016735.1, RNU6-601P, ENSG00000182109, TMEM68, PDE6G, DDX39B, NGLY1, AL512598.1, ENSG00000258457,
MIR6819, SP4, PLAAT1, RNU2-12P, MTDH, ENSG00000276179, DNAAF2, LOC124900262, TYW1, KYAT3, ENSG00000273812, CDK4, ZSCAN5C, RNU5B-4P, ENSG00000237748, ADCY9, AP3B1, HM13-AS1, BDP1, TRIM71, ENSG00000237000, ENSG00000178596, AL158163.2, ENSG00000227634, HLA-DMA,
AP1AR, LINC01503, ENSG00000238268, PLEKHA7, EIF4E3, DPYD-AS1, EBNA1BP2, MIR3663HG, IL10RA, ENSG00000269954, ERVMER34-1, ENSG00000257477, TSPO, STAM, TRAJ42, KLHL38, ENSG00000251396, ENSG00000257512, USO1, WHRN, EPS8, MAPRE1P3, EMC9, ENSG00000237637, MIR762,
BAX, EFHC1, SMARCD2, GAS5, ENSG00000257991, AL136141.1, ZBTB3, LOC124900275, MIR6780B, LDLRAD1, MSH4, ENSG00000228098, FCHO1, CIRBP-AS1, AF121898.1, FAM169A, ZNF582-DT, ENSG00000221184, H2BP7, ENSG00000282865, PSMC3P1, PPAN-P2RY11, AKAP10, ALKBH7, BBS12,
GAS2L3, AC069222.1, ENSG00000233716, AC006017.1, AC091564.6, ENSG00000228482, GABRP, TMX2-CTNND1, ENSG00000255329, PAGR1, SHTN1, NRSN2-AS1, SUN2, AC006483.2, ENSG00000234062, NEIL3, MIR3928, FBXO5, AC105020.6, LOC105369908, ENSG00000255830, PLAAT4, ADRA2B, RCOR3, ESRG,
ENSG00000283657, NPPA-AS1, TRIB3, ENSG00000229388, SLC45A3, AL161772.1, MIR1278, C16orf46, ENSG00000279473, NR5A2, GCLC-AS1, TMC6, AC002310.4, F5, ENSG00000232690, ENSG00000232218, ALG1L1P, ENSG00000267047, SLC39A10, ENSG00000279489, ENSG00000258734, LOC124900427, MACROD2-IT1, ENSG00000234336, EEIG2,
PLEKHF1, RNU6-256P, NDUFB8, PARP12, SLC38A12, ENSG00000255966, TMEM167A, ENSG00000253401, MTRNR2L2, OTULIN-DT, RPS4Y1P1, LRRC2-AS1, AC092944.1, ENSG00000228111, SLC25A37, ENSG00000283198, TXLNGY, ENSG00000240108, CDKN2AIP, ENSG00000213386, COL4A6, ENSG00000237864, MGC16275, IGF2BP2, LOC107985579,
PNPO, ZNF790, MIR5586, CIAO1, TNNT2, LOC105374308, MIR548AQ, FDX1, RPL31P30, NFKBIE, LASP1NB, CYP51A1, ENSG00000263045, CTNNBIP1-AS1, INTS4, EEF1A2, SOCS7, PEX16, FXYD6-FXYD2, PTPRK, ENSG00000234282, AC026471.3, ENSG00000278967, MAK16, MIEF1,
EFEMP2, ARHGAP42-AS1, RPS21-DT, ENSG00000260944, PWWP3B, NDUFA9, CDCA7P2, PWP1, AC068580.1, RN7SL559P, ENSG00000279602, ZNF487, B9D1, AC040169.3, VDAC1, LINC00471, AC139887.1, ENSG00000282358, CYB5R4, ENSG00000234569, MIR4477A, EIF3F, CIART, ENSG00000164393, RNA5-8SP6,
ENSG00000279673, ENSG00000280182, ENSG00000239911, RNU6-563P, MOSPD2, ENSG00000230201, C3AR1, ABCC6, EVX1-AS, CCT7P1, ZNF775-AS1, GAU1, EDAR, ARHGEF25, GCDH, ENSG00000254670, ENSG00000279409, TRIM33, EBLN3P, PPIAP81, RPS6KC1, ENSG00000261637, ISG20L2, PICK1, ZSCAN16,
BMS1P4, MMP13, NCLN, POLR2H, AC106795.3, CCDC33-AS1, TPRG1, LINC03011, ENSG00000233806, AC005912.2, COL18A1, UBAP1, NKAPD1, ESF1, OVCH2, DGKQ, IGSF1, ENSG00000259418, MAP4K4, ENSG00000255236, CWC25, CCT8P1, ZNF569, ENSG00000176222, MRTFB,
GABPB2, ENSG00000278404, LUZP2, GSTM1, RNA5SP441, MXI1, Z93241.1, COL9A3, MAPK8IP3, PRR29, SPPL3, DNAJC11, ZXDC, ENSG00000279441, AC008667.3, Z99943.1, EIF1B, ENSG00000272617, MRPL1, MIR6882, LOC124902752, CLASP1, TMEM106C, ENSG00000261620, USP33,
AP1B1, MAPK13, LOC102724551, NPHS1, IFT57, TTLL9, SEMA6D, AD001527.1, NDUFAF8, TRPC2, ENSG00000205361, SC5D, TICAM2, ENSG00000277320, ENSG00000252284, ATP1A1, SLC16A4, SLC38A1, AC018809.1, SCARNA22, PTPN23-DT, LOC101927879, EXTL1, ENSG00000271680, FBXO31,
CPSF4L, AC026347.1, CRHR1, ENSG00000239899, BAHD1, TTK, ADAT1, BTBD10, AC090983.1, LOC105371597, SMPD4BP, SOX2-OT, ENSG00000259319, LOC107985535, ENSG00000255400, NUTM2A-AS1, ENSG00000268186, ZNF761, AL445645.1, MMP28, SMIM10L2B, ZNF213, ZNF23, PXDNL, KIF26B,
CYP26A1, AC005823.2, PPP1R12B, CRYBA1, SLC25A6P1, RNU6-44P, PSMB7, LAMTOR1, SLC35G1, MEF2A, CDK5RAP2, RNASE4, ENSG00000280426, ENSG00000213172, AC126696.1, ENSG00000170919, AC018541.1, OTX1, ENSG00000225173, JKAMP, GLI3, LINC01671, AC027307.3, AC243585.2, NDP-AS1,
RPS3A, PLEC, LMBRD1, MSL3P1, TRCR1, S100A9, MPP2, ENSG00000233402, ENSG00000218180, SLC19A2, ANK2, LSP1P4, ENSG00000278864, VTRNA1-3, CAMSAP2, CLEC9A, AC090791.1, CNTNAP2, AVPR1B, ADRA1B, ENSG00000249189, ENSG00000235924, ACP7, AC064807.3, SEMA4D,
COMMD1, RNF224, ACTL6A, SYNC, ZNF76, HGH1, CSGALNACT2, AL158151.4, ENSG00000271340, RPL13AP14, AC105094.2, ENSG00000248222, LOC105375589, MACROH2A1, ENSG00000279753, AC137894.1, NUFIP2, ENSG00000236136, ZNF580, SLC4A4, TRIL, AC092068.1, AC092119.3, CDC7, TMEM63C,
SRSF5, TMEM63B, AC010973.2, SDHAP2, LINC00385, FOSL2, KDELR1, ENSG00000279739, ENSG00000280122, AC125603.1, ZNF252P, MTCL3, ENSG00000228757, DAPK2, ENSG00000137843, AC022400.4, FGFR3P4, AC009831.3, MIR545, CBLC, FHAD1, ENSG00000279861, ANAPC10, ZNF542P, ENSG00000219507,
PRRT3-AS1, SLBP, ENSG00000280202, ST14, COX7A2L, ATMIN, RNA5SP528, MIER3, LOC100286962, LINC02985, TCEAL8, DSC1, ENSG00000213025, SEPHS1, KIF18B, ZNF438, GIN1, PEX14, EBF4, ENSG00000249368, LOC100420658, RPS4XP16, ENSG00000227946, SCML4, ENSG00000249085,
KLHL32, LOC105370024, KCNQ3, AHCTF1, RNU1-151P, CCDC136, NUDT19, RHBDD3, GGT1, JPX, ABCA1, ZNF407, RMDN2, SFR1, NES, ENSG00000227383, MIR543, LOC100507384, ENSG00000274167, ENSG00000268505, ZNF706, ENSG00000229782, TTC14-DT, RNU6-181P, AL035420.3,
INTS2, CADPS2, IGLV3-22, CFHR3, ENSG00000236858, ENSG00000269514, KAT8, ENSG00000188002, AC087289.2, LINC01098, HNRNPUL2, CNPY1, SLFN12, PYROXD1, RPN1, BMP8B, ENSG00000244265, ZNF562, AC010680.5, RPL12P36, PRKAR2A-AS1, ENSG00000253954, TTLL10, UHRF2, BROX,
SPHKAP, LOC105372969, ENSG00000255515, ENSG00000225787, ACTL6B, AC100791.1, PRP4K, C1orf21-DT, RBM10, RN7SKP59, CIBAR1, FGF9, RNU6-739P, ENSG00000267678, AC096669.1, ENSG00000213310, PIGL, ENSG00000278621, QPRT, RARS1, DAB1-AS1, ZNF587B, ENSG00000227644, CCDC7, ENSG00000273129,
CYP46A1, AC003102.1, LOC124904769, ENSG00000262670, DNAH5, MTSS1, MIR4787, MEX3C, AL031283.3, EMC7, ZSCAN18, ZAR1L, GLIPR1L2, MIR4521, PTENP1, NUCLEOLIN, DRC11, MIR3680-1, CCDC174, CT62, MT-CO3, PLK1, AC243829.1, LINC00921, LOC100422622,
ENSG00000280420, MIR3913-1, LMAN1, GOSR1, ALOX12P2, ENSG00000228248, ENSG00000267239, ENSG00000274817, DNAJB6P8, PPY, PRDX4, SDHAF1, NLRX1, ENSG00000237632, ENSG00000279066, RC3H1-DT, POLR2G, VPS41, CYP4F11, MIR4251, USP25, MIR4799, RN7SL592P, TAGLN3, MRPS25,
MAP1LC3B2, ENSG00000262147, EI24, H4C4, GCFC2, ENSG00000273872, PRICKLE2, PPP3CB-AS1, TTC32, NOL9, FSD1L, IMMP2L, VPREB3, DNAJC19, HECTD1, ACSL1, SLC35D1, ZCCHC18, ENSG00000269352, AC022392.1, ETS1-AS1, ENSG00000274055, RETREG1-AS1, AC093074.1, RNF157,
LINC00858, LGR6, FRAS1, PPP5D1P, ZNF738, LOC100287430, ENSG00000268149, ENSG00000225407, AL450267.1, H4C5, MRPL57P3, RPS12P12, ENSG00000261316, C6orf47, CCNG1, PEAK1, ENSG00000225549, ENSG00000274381, POPDC2, ENSG00000224302, SREBF1, FAM30A, GOLGA2, MEGF8, ADAM33,
NSFL1C, RPSA, CIMIP5, FABP5P6, AL360093.1, FBXL17, H3-3B, DYNC2I1, ENSG00000225720, TSKU, DLGAP1, RNU2-37P, AL359551.1, ENSG00000267800, FLJ33534, ENSG00000223396, CYBC1, RASEF, GZMOP, CCDC178, TBX20, GABRA2, CLTRN, PTCD1, FAM120A,
LMNB1-DT, RPL19P1, PLCE1-AS2, RBM27, TIGD7, RBKS, MYH7B, ENSG00000266604, RPL22P2, SEC24C, EVI2A, PARVA, ARHGEF10, TMEM132B, AC098828.2, AL592211.1, ENSG00000248880, STK32B, ZNF821, TFCP2, MED21, METTL5, ENSG00000259378, LINC01929, SNX11,
ABCF2, GNB5, STK4, POLR3H, SLC43A1, CEMP1, AL050327.1, SHOC2, AC018767.3, RN7SL535P, SNORD54, NELFE, ENSG00000236930, LOC124903629, CPSF4, LINC00237, AC127024.3, ENSG00000259059, CYB561, MXD3, MIR5188, BMS1P4-AGAP5, CPAP, SNU13, RTN4,
ENSG00000234699, GALNTL6, SEC13, SNORA10, CMC2, RNU5A-7P, ENSG00000260081, TTC3, PIN1, LINC01708, HCAR3, PPP1R21, NRM, MFN1, RNF13, SNORD95, ENSG00000219993, ANG, C12orf56, AL358334.3, ENSG00000255669, AL353771.1, ENSG00000236360, SLC2A4, TRBJ2-1,
AC110285.5, LOC124900316, ENSG00000261423, ZNF354C, RARB, TSSK3, DDIT3, CTSO, POGLUT1, RNA5SP288, CELF3, ENSG00000266575, CST9LP2, HOXC6, PRXL2B, LINC02945, MAP9, RNA5SP334, XAB2, RPS27P18, AC108488.2, TAMALIN, KIAA1191P2, RBIS, RABGAP1,
MTMR11, TRPM1, RENBP, ZFP91P1, HTR1D, AC015871.4, PPFIBP2, ENSG00000234927, HOTAIR, AC021016.3, VN1R25P, EGFLAM-AS1, TNFAIP2, ENSG00000250282, UBE2G2, PRRT1, ABTB2, PTPRM, RNA5SP433, MIR1205, H4C16, FOXP2, NOS2, MAFTRR, GAS2L1,
LINC02841, PITX2, OPHN1, PPA2, RN7SKP8, FAM53A, TYW3, COL21A1, ENSG00000268589, TM2D2, ENSG00000214546, MOB1B, SCAMP1, HECTD3, ENSG00000206145, SAA3P, LGALS1, OR8T1P, AC012676.1, AP4B1, DCAF6, MS4A15, C19orf48P, ENSG00000234678, AC021739.5,
NUSAP1, ENSG00000231304, CHCHD6, LINGO1, PHACTR4, NUP214, TMEM70, AP000547.3, ENSG00000266891, PROM1, ERFL, TEX264, GAD1, TPRA1, ATP11B, AC008060.4, HS2ST1, MAPT, FRK, AC009570.1, OAT, LINC01252, ENSG00000272146, NUP50, SCN4A,
BLOC1S2, HLA-Z, ZSCAN21, AC087190.2, BX322234.2, POC5, TOMM6, BRCA2, IQSEC3-AS3, RASGEF1A, PVALB, MIOS, ENSG00000108442, COPB2, AC023137.1, FANCM, LINC01627, GAA, SCARNA12, PRAG1, XCR1, MRPL35, MROH8, RARS2, AC007513.1,
PCNX4-DT, PLEKHA5, TDP1, SNX8, CCNT1, PRADC1, GNL1, PPP1R3C, ENSG00000256851, CCT6P2, SNAPC1, AC084824.5, RNU6-1206P, UBE2L6, VGLL3, LINC00323, AL354813.1, LMBR1, ENSG00000257497, KRIT1, ENSG00000257989, KRT13, NDC80, TIPIN, PARD6B,
IKBKG, RNU6-1262P, FGF14-AS2, ADCY6-DT, SMIM29-AS1, ARHGAP17, PPIP5K2, KLHL6-AS1, TXNRD2, GPBAR1, CHMP3-AS1, UBA6, TES, MRPL45, ENSG00000230546, LINC00486, ENSG00000276718, C17orf67, ENSG00000276664, ENSG00000225511, RNU6-639P, STT3A, ATP6AP2, KDM7A, SGCE,
ATP5MF, ENSG00000282995, APLF, ENSG00000203706, RNVU1-27, RRP12, NDUFB10P2, SIVA1, SMG9, C5orf15, RNU7-12P, ENSG00000236380, MIR668, IER2, ENSG00000260992, MAP3K4, CHCT1, ZFX, MOGAT3, HMG20B, OR9A3P, UBXN8, PNRC2, ENSG00000250761, PDE9A-AS1,
AC135371.1, AC008743.1, EPHA3, ZNF181, MIR5708, ENSG00000236056, RN7SL672P, RPL31P50, Z98884.1, NDST2, LDLRAD3, TP53AIP1, AC025539.1, MIR6068, SPMIP3P1, CAT, PRDM2, OPTC, SCAI, ENSG00000260007, PTK7, TLCD3B, THBS2, TMEM204, PSPC1P2,
RAB1B, LIMD1, COMTD1, CPLX2, ADAM10, RNU7-74P, YY1, ULK3, SLC60A2, AC092431.1, ENSG00000158747, GFAP, CNPY4, CELF2, KLHL12, ENSG00000271758, LOC124904795, IQCB1, ATP8A2, ZAP70, ENSG00000228816, LOXL2-AS1, MRPL18, TESC, ZNF268,
RFESD, CRTC1, SLC25A6, STX5, CALML4, AC064805.1, ENSG00000215871, MCM4, PFDN5, ENSG00000279992, KIAA0408, SDR9C7, TZMP1, NOP53, AF064860.1, ENSG00000248415, PACRG, FAM151B, UBASH3B, SDCBP, SNORA22B, ZNF767P, PMAIP1, MARK3, FBXW11,
PLPP3, DNAJB11, MIR587, COX18, MIR3190, ENSG00000255507, ELMO3, ENSG00000261071, LOC100133316, ALMS1-IT1, RPL5P28, MTLN, AC092279.1, SPAG16, ENSG00000260572, AC078846.1, ENSG00000237585, TMEM14A, KPNA3, ENSG00000277957, RNFT1-DT, COX6A1, ENTPD4, BTG2, VN1R93P,
CAMK2N1, RPL36A, SLC25A14, ENSG00000269787, AL358933.1, ATP6V0D1-DT, B4GALT6, DCTN2, ZFP82, PRKAR2A, BMPR1B, WIPF2, ENSG00000232022, LINC01884, SLC34A1, LOC124904154, NPM2, RPL31P38, PLAC1, RPS14P6, PGP, ADRA1A, SSPN-AS1, LPAR2, AP000842.1,
MIR200C, AP003472.2, ENSG00000249065, INTS3, PARP6, IGFL4, ABCA10, RCC2, CEP83-DT, CASP2, B4GALT4, WNK2, HSPA8, ENSG00000233723, PIM2, LGALS9, AGAP1, LINC01436, RECQL5, HIPK3, PARG, SLC35E2B, TDRKH, CSNK1G1, ENSG00000241456,
AC012178.1, AP000254.2, SDHB, RNU6-971P, NBPF9, NDE1, AC112219.2, RNA5SP337, ARPIN, BLOC1S4, EHD3, SHMT1, ENSG00000235237, ACAD11, PRPF18, WASL-DT, POLR2I, AC008395.1, MYO18B, ENSG00000200198, MIR6798, MYCBP, CFAP99, LAMP2, LOC402192,
ENSG00000278922, ENSG00000251636, GTF2H2C, SNORC, MTPN, SLC27A2, SCARF1, AC079790.1, AL022313.2, NMBR, MIR487B, ABCB7, ENSG00000241572, LBX1, CACYBP, ENSG00000234332, HSPA7, MMP20, GLI1, LINC01890, DANT2, SNED1, ENSG00000227008, AL139246.5, ENSG00000254692,
AC133550.2, LINC01931, RFXANK, MASCRNA, ZNF391, HSPH1, LINC03140, ENSG00000260519, ZNF211, AC027801.3, AHCY, CISH, MZT2B, DENND4B, RNA5S12, IGLVV-58, PSEN2, AL590093.1, ENSG00000229742, ZCCHC24, IFI44, AC211476.2, ARHGEF2-AS2, MIR4488, SLC22A17,
ENSG00000226355, RNA5SP532, RHOB, GIPR, KCNQ4, VSTM2B-DT, ENSG00000233860, FURIN, ANKRD26, STN1, TOR2A, AC005908.2, MAST1, ENSG00000259380, STK32A, TP53TG1, USP30, TNS3, AC116351.2, PSG6, MCCC1, P4HA1, ENSG00000214796, AC135166.1, RPL7AP70,
ANKZF1, IRS2, AGK-DT, RO60, ANO7, ENSG00000264813, TANGO6, MYBBP1A, ENSG00000224484, MIR924HG, LRP2, RPS21P5, ENSG00000229857, AC021382.1, TMEM38A, AC124944.1, ENSG00000233797, ENSG00000266910, ENSG00000249357, HNRNPR, LOC105374235, SWAP70, MIR6070, GRK3, ENSG00000260729,
SUDS3, AP1M2, KAZN, SNORD34, YAF2, TEP1, AC093503.1, HNRNPKP2, ENSG00000260123, MED22, AC007179.1, ENSG00000228288, RAB31, ENSG00000279179, AC015967.1, LOC107986277, SNORD104, TPTEP1, ENSG00000230385, ENSG00000274541, RNA5SP152, WSCD2, ZMYM1, NANOS1, AL133260.2,
RAB23, C1QTNF7-AS1, NLRP6, ABT1, ENSG00000270830, ENSG00000280406, AL161716.1, ENSG00000279193, EPM2A, HMCN2, RNA5SP481, MOB3B, SOCS3, SRL, ENSG00000277524, ETV2, RBBP6, ZNF684, LCLAT1, TNFSF4, DAW1, ENSG00000225745, KRT18P12, RNF216-IT1, UXT-AS1,
ASF1A, B4GALNT3, SNHG7, RFXAP, LRCH1, RPAP3, TENM4, ENSG00000279962, ACIN1, ZCCHC9, RNVU1-3, AC012442.2, DNAJC6, SELENOTP2, GSTA3, CCDC162P, AAGAB, FAHD1, TRAFD1, ZNF765, SNAPC3, SELP, HOXC11, ENSG00000224505, PXT1,
ENSG00000232630, OR1S1, RNU6-117P, LOC124901405, LINC02203, LOC105372703, TESK1, LINC01805, KHNYN, SP6, RPL7AP12, LTV1, ANK3, CFL1P1, AC087623.3, CCL13, AOPEP, KLHL13, ENSG00000228404, ENSG00000232830, DARS1-AS1, C1orf105, PTHLH, ABHD4, SSPOP,
LINC02122, AL589843.1, ENSG00000224361, LINC02582, MEDAG, PIDD1, AC127029.2, LINC02202, AUH, MIR377, MSANTD1, NOS3, IGFL2, ANKRD12, COL8A1, ENSG00000253695, RNA5SP283, ENSG00000236365, B3GAT1, ENSG00000279650, ENSG00000231222, GLS, SEPTIN9, TRIM31, LINC01215,
THAP6, ENSG00000271426, EDEM3, RBMS1, ENSG00000267737, FBXO27, SUCLG1, AP001107.3, RN7SKP234, RPL7AP55, ADAMTS14, RRP8, ARHGEF18, TTR, ENSG00000260865, AC093734.1, QPCT, CRTC3-AS1, CPQ, MIR4520-2, RPL7P6, ENSG00000249650, SAMTOR, LINC02321, TP53BP2,
RNF114, RPS10-NUDT3, ZFP41, ENSG00000272710, FAM50B, MIR483, LMNB1, EMC1, MNMIP1, TRIM37, PACRG-AS1, AC084125.1, ALDH1A1, BRK1, AL132989.1, BRD4, ENSG00000260927, LIG4, ENSG00000272192, SUGT1P4-STRA6LP-CCDC180, TAAR9, TST, NPHP4, RPL34, TMEM143,
ELP6, CHST2, BIRC3, TBC1D14, MT-CYB, BCL7A, ENSG00000234350, ZNF646, RSRC2, ENSG00000234964, ENSG00000215409, CAPN1, MCRIP2, ENSG00000279065, RIOK3, AC009093.4, DHX36, ZNF83, SFT2D2, SPINK5, ENSG00000240477, GUF1, ENSG00000281182, PIP5K1A, ENSG00000259467,
ENSG00000260469, MAGEF1, LINC02596, ENSG00000248444, MTND1P5, DYNLT5, GALNT10, NEDD8, GNPNAT1, FAM151B-DT, ENSG00000267581, LOC105375448, SVOP, STK17B, SNORA2C, STEAP2, ENSG00000267764, CUX1, LINC01926, RNVU1-1, HMGCL, FAM238A, CAPS2, ENSG00000258959, ENSG00000242136,
NUP155, AL133304.3, RNF157-AS1, ENSG00000236035, MIR8077, ATP6V1G2, LEMD3, ARNT2-AS3, SLC25A27, EPHX2, ASPHD1, KIF21A, ENSG00000256424, MFSD11, LINC01852, MRPS31, RNU6-1152P, AL163953.1, TRAF1, WNT2, FAM181B, STAC, ENSG00000255139, NMUR2, ENO4,
ZNF599, MYO18A, ENSG00000268133, ZNF816, CLCA2, PEX11A, SERPINB6, ELOF1, FMO11P, ENSG00000232104, ENSG00000271918, UVRAG, ENSG00000240429, ENSG00000224418, NPAS2, SKOR2, MIRLET7IHG, CACNA2D2, RNU2-11P, IZUMO4, KCNIP2-AS1, RPS20P15, MIR186, CNTROB, AKAP2,
VPS72, ENSG00000272692, LANCL1, HSD3B2, GPN1, USP31, PRPF38A, CHMP4C, PKDCC, SLFNL1, RNF8, SUCLG2, CSRP1, ZNF527, RPL10P2, BLTP3B-DT, RGMB, STARD3, AL356488.2, GPR78, MIR491, PCBD1, STX19, LOC124900397, MRPS33,
OS9, NDUFA11, AC005618.1, TNFRSF19, ENSG00000253552, FAAH2, SLC4A7, ANKRD55, DYRK1B, ENSG00000186940, UBE2V2, MECR, ENSG00000198788, SAMD3, WDR70, AP002336.1, MRRF, ENSG00000234036, RNU2-51P, ACO2, RNF17, RPL23AP43, SETD6, DHX32, RN7SKP51,
CFL1P8, SPATA31G1, ELAC1, ATP2A1-AS1, TOR1AIP1, LINC02532, FRMD1, MRPL42, ENSG00000224906, NSDHL, AC008878.3, FILIP1, TEKT4, CXADR, MAPKAP1, AC116667.1, GRPR, TMEM201, LOC124900307, ENSG00000268870, EIF4EBP2, SECTM1, ARHGAP33, FAM186A, ENSG00000228450,
ADH1C, MGME1, PIP5K1C, DYNC1LI2, ACR, ZNF7, ENSG00000217195, CITED4, P3H2, ENSG00000282978, AC023300.1, MIR6876, GCA, CFAP184-OT1, GLRA1, AC068944.1, ZNF699, GNG13, LINC01366, RNU2-23P, CD27, AC026108.1, AL021707.4, STEEP1, BRAF,
ANXA5, AC135050.5, NGF, PHLPP1, NDUFC2, FRG1BP, AC116036.2, ENSG00000227492, AC009163.7, IRX2, ANXA2R-AS1, ENSG00000280262, IL13, RPS4XP17, ENSG00000258210, RPL23AP82, MMADHC, ENSG00000229291, RBBP9, RPP40, FREY1, GPT2, ENSG00000248884, AP001360.1, ENSG00000279733,
CFAP276, CLIC6, TUBGCP5, TSPYL1, LACTB2-AS1, TYW2, LRRC71, TOR1AIP2, ENSG00000125899, MRGPRX2, GLO1, AC009065.7, LINC02749, LOC124900375, IRGC, ZIC5, ARHGAP36, HOMEZ, METRNL, RPGR, LINC00853, NAP1L4P3, FANCE, UFL1, AC044849.1,
GGACT, Z99572.1, ENSG00000254591, CARS2, LOC100131496, ACSL6, SCN2A, SACK1E, ENSG00000280136, CWC22, CDK3, SLC26A11, AL109936.2, AC026620.1, PITPNA-AS1, DNM3, MTMR8, ENSG00000268434, PDCD1LG2, AC006037.1, PHC3, MIR1285-1, AL391262.1, IL1A, KCTD11,
KRT4, AL450423.1, PNKD, POMT1, METTL25, ARAP2, ZNF507, TRPA1, NHP2, APLP1, RPL36AP49, LOC100421868, MRGPRX4, MTMR9LP, ENSG00000233055, ENSG00000120341, CALB2, AL132801.1, IL2RB, AC016229.2, ENSG00000234690, BATF, AC138057.1, DIDO1, ENSG00000262000,
TMEM91, CPNE2, HIKESHIP3, IGLV3-25, DPP4, ENSG00000183308, ENSG00000267422, LINC01704, CHAF1A, RAX2, SCYL2, TUSC1, AC007405.3, WDR35, ZFR2, RNF121, LINC02870, BLOC1S6, ENSG00000283580, AC021594.2, CPED1, LINC02272, CTB-30L5.1, MFNG, ACVR2A,
SHISA4, AC108693.2, FTX, PRKAR1A, HPN-AS1, ENSG00000262681, PRRC2A, ENSG00000279391, MRTFA, ZNF547, AC034102.7, TNNT3, PTCH2, ENSG00000250900, ADAD1, AP002761.4, MPHOSPH8, SLC52A1, CEROX1, ENSG00000261431, ERC2, PDCD10, ENSG00000259723, AC087439.1, ENSG00000256155,
ENSG00000279716, ENSG00000234494, AC007834.1, LINC01164, AL390760.1, RN7SKP92, GALK1, POLR2F, ENSG00000232874, PCDHB11, MIR3142HG, NISCH, NARF-AS2, NIFKP9, TNFRSF10B-AS1, KCTD17, SEC14L4, AC084706.1, GCOM1, ENSG00000226515, MIR3202-2, ADORA1, OXGR1, RASD2, TMEM60,
AC079384.1, UCK1, HMGB4, ENSG00000231369, C4orf50, AC104667.1, KRT72, PARP2, HMGN1P33, UQCC1, FAM3D, HEXIM2, OLMALINC, BST1, MAP3K20, PIF1, RNU6-495P, ZNF641, SMARCAL1, SLC39A11, DDX19B, SIRPA, TFDP1, WDR83, RPL13,
GFOD1, SNORD83B, LINC01305, DUSP18, PSME3, MIR9500, SNRPD2, CACNA1E, AHI1, ENSG00000254854, WNT10A, PRRT1B, XKR6, ACTA2, ENSG00000223774, PRKCA, HAND2-AS1, LINC01347, NUMA1, AC138028.4, AC034226.1, AL049795.2, CD58, CNNM1, MEG3,
ENSG00000283265, VWDE, SAA4, AC006581.2, SENP2, ENSG00000228600, NUDT8, IFITM3, LAD1, MTCO3P15, ENSG00000258595, TMEM67, AC110058.1, ERVH48-1, SLC4A3, LOC124904048, ASTN2-AS1, DDX24, ENSG00000283332, EXOC7, AL583852.1, TTC16, ENSG00000197536, TOX, ENSG00000227398,
LOC124906140, ENSG00000255050, LINC02361, LIG1, RAB11FIP4, LINC01716, BTN2A2, RPL26P10, MTRFR, C19orf47, CRYAB, ENSG00000273062, CYTL1, DET1, PDE3A, MIR6804, SMIM43, BRSK1, DDRGK1, ZSCAN10, AC096920.1, ZNF70, MACROD1, HSPD1P12, ENSG00000258897,
ACTA2-AS1, COSMOC, HELZ2, ZNF575, SLC38A2-AS1, CXCL12, TFIP11-DT, ENSG00000228790, KLHDC10, SEC14L5, UQCRQ, ENSG00000250933, IFNAR1, ZNF436-AS1, ENSG00000280419, RNF20, CIT, PPP1R35, LTBP3, MARCKS, ENSG00000260908, ENSG00000258048, PLTP, SDHAF3, AC117383.1,
ENSG00000226595, GAP43, LOC105375826, LHPP, ENSG00000271857, ERAP1, MIR4505, ENSG00000260714, AL136376.1, CGB2, AC080075.1, ENSG00000214812, ENSG00000258466, ENSG00000215493, LSM10, FBXO6, ENSG00000267778, SYNPO, ENSG00000279283, MIR7106, POLI, ENSG00000229862, QTRT1, CCNYL6, ISL2,
POLR1A, ENSG00000218018, DDIAS, ENSG00000232418, OVGP1, CYP3A43, IRF2BPL, RNU6-63P, PIAS1, LNC-LBCS, GSTCD, SLC1A4, ENSG00000226229, IGLV2-14, ENSG00000215486, ENSG00000235361, CAD, GOLGA6A, AL158211.3, MVB12B, ENSG00000227959, SAC3D1, ENSG00000280385, AL357127.1, LOC100287355,
AL162253.1, TM4SF5, GRAP2, RNU7-92P, PAF1, ZNF177, KIT, SHLD2, ACAN, RAPGEF6, MIR1207, ENSG00000186743, GALNT11, RN7SL15P, SLC9A5, SRGAP1, ENSG00000215094, ROPN1, OR2AE1, SLC25A17, RPS6KA1, PTPA, CENPX, MIR4777, DLGAP1-AS4,
ZNF343, HEXA-AS1, CHD1L, RABIF, LINC00114, CDX4, OR52H2P, DNAJC13, ENSG00000232259, CXCL2, MIR1226, TFAP2A, PENK, ENSG00000220660, NPC1, SLC7A8, PEX26, AC100810.3, RN7SKP29, AC239868.3, ENSG00000229386, OVOL2, BBIP1, XIAP, LOC124901619,
NECTIN2, AL390961.1, FGFR3, NDUFB8P2, PMS2, STIP1, RNPS1, RNU1-75P, ZBTB45, CRACR2A, ST8SIA5, ENSG00000265469, LINC02274, SREK1IP1, AC078852.2, APOC1P1, PMS1, AC245052.1, AL138895.1, ENSG00000278987, APH1A, METTL25B, AC025171.4, SEMA4A, SMAD4,
WSB2, SLC18B1, APEH, RPS29, GFOD3P, AC069234.4, PIK3CB, AL365273.1, THRA, CCDC186, RPSAP42, CSF2, ENSG00000207922, TRPV4, ENSG00000220370, H3C9P, ARHGEF9-IT1, SLC22A23, TMEM81, MIR211, LSS, Y_RNA, CLDND2, MIR100HG, TVP23A,
EAF2, ENSG00000267725, DLEC1, FAM135A, KCNJ9, SLCO5A1, OGDH, KPNA4, DNAJC24, CAP1, MATN2, KRTAP4-6, C1QTNF12, RPL21P25, AGTRAP, AC074032.1, ZKSCAN4, CSNK1E, CD99P1, CENPO, EEF2, RPL7P3, ENSG00000251661, ZNF8-DT, ZNF141,
ERN1, ARL17B, PIWIL1, CORO2A, MICALL2, AC012557.2, UCHL1-DT, MIR5087, AC073987.1, SNX15, AC110769.2, AL355095.1, HTRA1, ATRX, TMEM41A, ME3, NEUROG3, PKHD1L1, ENSG00000233727, GPANK1, CPB2-AS1, NOXO1, ENSG00000251011, MAP4K5, DNA2,
ENSG00000196295, CSPP1, H2AC15, MIR4678, RPL7P19, GPR37L1, CRELD1, TUBA4B, RBX1, GNG4, ZMAT1, ENSG00000255296, TRIM67-AS1, CDH3, FEM1C, ZNF691-DT, ENSG00000237073, TRAJ5, AL450306.1, MATN4, ENSG00000279362, ATP2B1, LCN9, OR4C11, PAIP2B,
AC100786.2, ITGB1-DT, OVOL1-AS1, RBM23, ENSG00000242602, KLF6, HS6ST3, COQ10B, LINC02363, ENSG00000231907, ENSG00000279236, NCALD, TACC1, AC008948.1, AP001628.1, ENSG00000235861, LINC00424, STS, JRK, KIF6, LINC02181, RN7SKP30, RPS6P17, XKR8, ENSG00000283162,
F10, PTGES3L, STX1B, ENSG00000267446, GSTM3, AC073389.1, PLAT, ENSG00000279603, TM2D3, RNU4ATAC2P, CHPF2, PIGO, SHH, GFPT1, TEX36-AS1, ENSG00000275945, KRTAP5-11, GBA1LP, SERPINB7, ENSG00000226965, DYNLT2, ATP5MC3, ENSG00000262691, NOL11, RASGRF1,
DDX60L, ENSG00000282413, NGRNP4, WIPF1, COL4A3, GRM7-AS3, Z98259.1, LINC01634, ZNF511, C1orf210, RNU6-174P, ENSG00000256221, ENO1P3, HMGA2-AS1, SLC25A26, OR4C1P, AL645924.1, ENSG00000233483, QTRT2, ST8SIA1, SLCO2B1, CHMP4B, TRAF7, PPP1R35-AS1, CEP192P1,
SPTBN2, AC120498.10, GABRE, LRP12, ARL5B, AC087741.1, OSGEP, ENSG00000228590, RNU6-597P, ZNF594, LONRF3, FKBP10, BBS2, ENSG00000213120, ENSG00000257402, MIR4726, STT3A-AS1, AC008608.2, RNF6, TNFRSF12A, AC016027.3, FBXL16, PRR32, SLC16A14, AC100791.3,
PRDM12, RPL21P134, EFHB, ZNF571, ENSG00000236763, ENSG00000234863, CCDC181, THUMPD3, NEK9, ENSG00000231334, MIR1284, KRT18P60, FSD1, AC079949.2, ENSG00000261227, MTCP1, TCHP, STMN3, ANKRD46, CTSV, H2AC4, YAP1-DT, FNBP1, COX5A, ASPRV1,
ACAP1, NTPCR, ENSG00000226415, H2AC20, ALG5, ENSG00000270090, PCDHGB4, MAP3K12, ZNF718, ENSG00000224689, ENSG00000270322, MT-ND5, LIF-AS2, AC097639.1, FLRT3, PRDX2, PXDN, LOC101929657, CCNK, AKAP14, RNU4-40P, CAVIN1, GPN2-AS1, GPR171, TMTC1,
RNA5SP60, DGAT1, ENSG00000258851, RPS28, SOS1, HOXB6, ENSG00000213452, ENSG00000226435, ADAMTS7, COQ8B, CYC1, RPL36P10, TOP2B, ENSG00000259424, PRODHLP, ENSG00000232378, RN7SL689P, ATG101, NAGPA-AS1, ENSG00000228799, HELZ, PROSER3, DPEP1, ENSG00000271267, AC110769.1,
EXT1, ATXN7L2, ENSG00000250344, TUBB2A, MYCL, SAMSN1, LBX2-AS1, WDR17, ENSG00000228585, CARNS1, THNSL2, ZNF532, TEX22, ENSG00000267594, AC087752.3, ENSG00000256028, TMSB4XP4, ENSG00000254816, LYAR, PPP1R18, NXPE3, SIGMAR1, MPHOSPH9, PDXK, ENSG00000277496,
GGA3, DHFR2, ENSG00000277948, CDC25B, SLC18A1, TFAM, GSTO1, UNC80, TRIM66, ENSG00000279140, NPY6R, SLC26A5, ODF4, IAH1, SNRNP35, TMEM183AP4, ENSG00000257476, BUB1B, WHR1, GTF2F2P2, RUSF1, SPMIP6, KLRF2, MTND5P10, RAB3IL1,
MIR302A, MIR3619, ENSG00000278991, EP300, MAST4, LINC01396, MIR30C1, ENSG00000249740, ENSG00000243280, GRPEL2, CAMK1D, PCDH9-AS2, CCDC177, AZGP1P2, LINC00254, MAP1LC3A, LOC124900236, AC018653.3, ENSG00000224232, SORBS2-AS1, ENSG00000224479, ALDH1L1-AS1, PTPRO, GHR, ATXN7L1,
LOC100506937, LOC124900530, TRAPPC10, TDRD1, KIAA2012, RIDA, HSF2, AP1S3, FIRRE, MAL2-AS1, RC3H1, ENSG00000266527, AL160408.2, LINC00460, LINC00862, ENSG00000166848, NDRG2, ENSG00000267706, UQCRFS1, ENSG00000279764, GJA3, MIR4314, RNU1-91P, CIMAP3, PLXNB2,
SLC35B2, CCDST, GPSM3, GOLGA3, CASC3, NYAP1, ENSG00000205414, AC008115.3, TBC1D8, ENSG00000279513, RAB8B, ZNF432, RIPK3, MAPK15, ENSG00000223672, EHD4, GOLM1, LOC105369995, ENSG00000270604, GTF3C3, ENSG00000234108, HOXA11-AS, KLK10, AP1G2, CNGA3
